Organism: Homo sapiens
Source: DisGeNET, curated associations
Class: Disease or Syndrome

Associated genes (16):
- AKT1 (AKT serine/threonine kinase 1): score 0.30; CTD; 1 papers
- APC (APC regulator of Wnt signaling pathway): score 0.30; CTD; 11 papers
- CD44 (CD44 molecule (IN blood group)): score 0.30; CTD; 1 papers
- CYP26A1 (cytochrome P450 family 26 subfamily A member 1): score 0.30; CTD; 1 papers
- EGFR (epidermal growth factor receptor): score 0.30; CTD; 1 papers
- F5 (coagulation factor V): score 0.30; CTD; 1 papers
- FMO3 (flavin containing dimethylaniline monoxygenase 3): score 0.30; CTD; 1 papers
- ITIH4 (inter-alpha-trypsin inhibitor heavy chain 4): score 0.30; CTD; 1 papers
- MCC (MCC regulator of Wnt signaling pathway): score 0.30; CTD; 1 papers
- MSH3 (mutS homolog 3): score 0.30; CTD; 0 papers
- MUTYH (mutY DNA glycosylase): score 0.30; CTD; 1 papers
- NTHL1 (nth like DNA glycosylase 1): score 0.30; CTD; 1 papers
- PTGS2 (prostaglandin-endoperoxide synthase 2): score 0.30; CTD; 1 papers
- SOD2 (superoxide dismutase 2): score 0.30; CTD; 1 papers
- GREM1 (gremlin 1, DAN family BMP antagonist): score 0.30; CTD; 1 papers
- LRG1 (leucine rich alpha-2-glycoprotein 1): score 0.30; CTD; 1 papers

Disease: Familial Intestinal Polyposis
UMLS: C2713443
